Curated gene-disease associations, Comparative Toxicogenomics Database
Organism: Homo sapiens

Opsismodysplasia: INPPL1 (OMIM 258480)
Opsoclonus-Myoclonus Syndrome: POMC (PMID 1318289)
Optic Atrophies, Hereditary: ND4 (PMID 11695835, 8662757); ND6 (PMID 10072046)
Optic Atrophy 7: TMEM126A (OMIM 612989)
Optic Atrophy, Autosomal Dominant: OPA1 (PMID 19900585, 23409176)
Optic Nerve Diseases: PAX6 (PMID 12721955)
Optic Nerve Hypoplasia, Bilateral: PAX6 (OMIM 165550)
Optic Nerve Injuries: ARG2 (PMID 30618589)
Optic Neuritis: CAPN1 (PMID 23860028)
Optic Neuropathy, Ischemic: IFNA2 (PMID 15980766)
Optic atrophy 1 and deafness: OPA1 (OMIM 125250)
Optic atrophy 5: DNM1L (OMIM 610708)
Optic atrophy and cataract, autosomal dominant: OPA3 (OMIM 165300)
Optic atrophy polyneuropathy deafness: PRPS1 (OMIM 311070)
Oral Ulcer: EDN1 (PMID 16391412); LEP (PMID 16391412)
Ornithine Carbamoyltransferase Deficiency Disease: OTC (PMID 16677864, 19669271, 8778603); OTC (PMID 16677864, 19669271, 8778603)
Orofacial Cleft 1: NECTIN2 (PMID 21637507); PVR (PMID 21637507); ZEB1 (PMID 39326548)
Orofacial Cleft 10: SUMO1 (OMIM 613705)
Orofacial Cleft 11: BMP4 (OMIM 600625)
Orofacial Cleft 5: MSX1 (OMIM 608874)
Orofaciodigital Syndromes: C2CD3 (PMID 24997988)
Orofaciodigital syndrome 4: TCTN3 (OMIM 258860)
Orofaciodigital syndrome 5: DDX59 (OMIM 174300)
Orofaciodigital syndrome 6: CPLANE1 (OMIM 277170)
Orofaciodigital syndrome type1: OFD1 (OMIM 311200)
Orofaciodigital syndrome, Shashi type: RBMX (OMIM 300238)
Oroticaciduria 1: UMPS (OMIM 258900)
Orstavik Lindemann Solberg syndrome: WDPCP (OMIM 217085)
Orthostatic Intolerance: SLC6A2 (PMID 11458707)
Osler-rendu-weber syndrome 2: ACVRL1 (OMIM 600376)
Osseous Heteroplasia, Progressive: GNAS (OMIM 166350)
Ossification, Heterotopic: CBFB (PMID 17022082); GNAS (PMID 18553568)
Osteoarthritis with Mild Chondrodysplasia: COL2A1 (OMIM 604864)
Osteoarthropathy, Primary Hypertrophic: HPGD (PMID 18500342, 25526675); SLCO2A1 (OMIM 614441)
Osteochondroma: PTPN11 (PMID 20577567)
Osteofibrous Dysplasia: MET (OMIM 607278)
Osteogenesis Imperfecta Type VII: CRTAP (OMIM 610682)
Osteogenesis Imperfecta, Type IV: COL1A1 (OMIM 166220); COL1A2 (OMIM 166220)
Osteogenesis Imperfecta, Type IX: PPIB (OMIM 259440)
Osteogenesis Imperfecta, Type V: IFITM5 (OMIM 610967)
